Phenotype: anterior dorsal histoblast nest abdominal 2
Species: Drosophila melanogaster
Database: FlyBase phenotype annotations (phenotypic class, or the anatomical structure affected)
Description: Bilaterally-paired histoblast nest found in the epidermis of abdominal segment 2. This nest is found in an anterior dorsal position and contains approximately 15 cells.
Identifier: FBbt:00001796
Parent terms: is a anterior dorsal histoblast nest abdominal; part of larval abdominal segment 2

Genes whose perturbation gives this phenotype (1):
- Egfr (Epidermal growth factor receptor): Egfr<top-CA> PMID:28306127; Egfr<f7> PMID:28306127
